cd3g
Homo sapiens, Harmonizome dataset GeneRIF Biological Term Annotations

CD3g molecule, gamma (CD3-TCR complex). The protein encoded by this gene is the CD3-gamma polypeptide, which together with CD3-epsilon, -delta and -zeta, and the T-cell receptor alpha/beta and gamma/delta heterodimers, forms the T-cell receptor-CD3 complex. This complex plays an important role in coupling antigen recognition to several intracellular signal-transduction pathways. The genes encoding the epsilon, gamma and delta polypeptides are located in the same cluster on chromosome 11. Defects in this gene are associated with T cell immunodeficiency. [provided by RefSeq, Jul 2008] (NCBI Entrez Gene Database, 917)

Set type: biological term
Association: gene-biological term associations from literature-supported statements describing functions of genes
Measurement: association by literature curation

Genes (5):
CD3D, CD3G, TRA, TRD, TRG
